Gene list: Transcriptional preinitiation complex
Species: Homo sapiens
Database: Enrichr library Jensen COMPARTMENTS
Set type: proteins located in a subcellular compartment
Resource: http://compartments.jensenlab.org/

Genes (273):
18S, 5S, ABCE1, ADAT2, ALAS1, ARHGAP5, ATF7, ATF7IP, BDP1, BRF1, BRF2, BTAF1, BTN2A1, CCNH, CCNT1, CD2BP2, CDC45, CDC6, CDK19, CDK2, CDK7, CDK8, CDK9, CDT1, CEBPB,
CFAP20, CIITA, CR1, CREB1, CREBBP, CSTF3, DAZAP2, DBF4, DCP2, DDX3X, DDX6, DHFR, DHODH, DHX29, DIO1, DR1, DRAP1, DTD1, EDC3, EDC4, EIF1, EIF1AX, EIF1AY, EIF2AK4, EIF2B5,
EIF2D, EIF2S1, EIF2S2, EIF2S3, EIF3A, EIF3B, EIF3C, EIF3F, EIF3G, EIF3I, EIF3J, EIF3K, EIF3L, EIF4A1, EIF4A2, EIF4B, EIF4E, EIF4EBP1, EIF4G1, EIF4G2, EIF5, EIF5B, ELF2, ELL, ENY2,
EP300, ERCC2, ERCC3, ERCC6L, EWSR1, FOS, FOXE3, G3BP1, GALT, GCDH, GMNC, GMNN, GRPEL1, GTF2A2, GTF2B, GTF2F1, GTF2F2, GTF2H1, GTF2H3, GTF2H4, GTF2H5, GTF2I, GTF3A, GTF3C1, GTF3C4,
H1-0, H2AZ1, H2BC21, H4C1, H4C11, H4C12, H4C13, H4C14, H4C15, H4C16, H4C2, H4C3, H4C4, H4C5, H4C6, H4C8, H4C9, HNF4A, HSA-LET-7I-5P, HSA-MIR-181D-5P, HUG1, IFI6, IFIT2, IFNB1, IRF9,
ISYNA1, JUN, KAT2A, KAT2B, KDM4D, LGALS4, LYL1, MCM10, MCM2, MCM3, MCM4, MCM7, MCRS1, MED10, MED11, MED13, MED14, MED16, MED17, MED21, MED22, MED23, MED24, MED27, MED29,
MED4, MED7, MNAT1, MTF1, MYC, NAB1, NAXE, NCOA1, NCOA2, NCOA7, NFIC, NFYA, NUFIP1, ORC6, OTUD6B, PABPC1, PCBP2, PCF11, PGR, POLB, POLI, POLR1C, POLR1D, POLR1H, POLR2A,
POLR2C, POLR2E, POLR2F, POLR2G, POLR2I, POLR2J, POLR2K, POLR2M, POLR3C, POLR3D, POLR3F, POLRMT, POU2F2, PRMT1, PYM1, RAE1, RBM42, RBM8A, RELA, REPIN1, RNR3, RPL21, RPL32, RPS2, RPS20,
RPS23, RPS5, RPS6KB1, RRN3, RXRB, SCAF8, SECISBP2, SETD7, SLC38A2, SLK, SMARCA1, SMARCA2, SMARCA4, SMARCA5, SNAPC1, SNAPC3, SNAPC4, SNORA65, SNW1, SPIC, SSB, SSU72, SUB1, SUPT16H, SUPT20H,
SUPT4H1, SUPT5H, SUPT7L, TAF1, TAF10, TAF11, TAF12, TAF13, TAF15, TAF1A, TAF1B, TAF1C, TAF1D, TAF2, TAF3, TAF4, TAF5, TAF6, TAF7, TAF7L, TAF8, TAF9, TAF9B, TBP, TBPL1,
TBPL2, TCEA1, TCEA2, TCEA3, TFB2M, TIA1, TIAL1, TICRR, TOP1, TP53, TP53INP2, TRIM24, TTF1, UBP1, UBTF, USF1, VDR, WDR77, XRN1, YBX1, ZFP36, ZNF106, ZNF76
